Organism: Homo sapiens
Source: Harmonizome dataset HMDB Metabolites of Enzymes
Set type: metabolite
Association: protein-metabolite associations by manual literature curation
Measurement: association by literature curation

Genes (60):
ACAP1, ACAP2, AGAP1, AGAP2, AGK, AGPAT1, AGPAT2, AGPAT3, AGPAT4, AGPAT5, ATP10A, ATP10B, ATP10D, ATP11A, ATP11B, ATP11C, ATP8A1, ATP8A2, ATP8B1, ATP8B2, ATP8B3, ATP8B4, ATP9A, CDS1, CDS2,
DDHD1, DDHD2, DGKA, DGKB, DGKD, DGKE, DGKG, DGKH, DGKI, DGKK, DGKQ, DGKZ, GPAT4, GPLD1, LCLAT1, LIPH, LIPI, MOGAT2, NAPEPLD, OSBPL1A, OSBPL2, PDE4D, PLCD3, PLD2, PLPP1,
PLPP2, PLPP3, PLPP4, PLPP5, PLPP6, PLPP7, PLPPR4, PLPPR5, PLTP, RAB11FIP2

Gene list: PA(16:0/18:1(9Z))
Link: http://www.hmdb.ca/metabolites/HMDB07859
